Set: EMC-BAC-2
Species: Homo sapiens
Database: Harmonizome dataset Sanger Dependency Map Cancer Cell Line Proteomics
Description: cell line derived from -666 (Catalogue of Somatic Mutations In Cancer)
Link: https://cellmodelpassports.sanger.ac.uk/passports/SIDM00047
Set type: cell line
Association: gene-cell line associations by differential expression of genes across cell lines
Measurement: protein expression by mass spectrometry

Higher abundance (99):
ACOX1, ACTBL2, ADAM17, AMOTL2, ANTXR1, BTBD8, CA2, CLN5, CLPTM1, CLPX, CNNM4, COA3, COMMD4, ECT2, EIF2AK3, ELP2, ENGASE, ETHE1, FAM193B, FBN1, FDXR, GLT8D1, GNE, HEXIM1, IGHVII-60-1,
IKBKB, IRS4, ITGA1, ITM2B, KIF13B, LACTB, LIPA, LOC102724978, LOC105369747, LOC105373349, LOC105377427, LOC440792, LXN, MALT1, MCM3AP, MKKS, MPZL2, MRPL16, MRPL27, MRPL33, MRPL35, MRPL45, MRPS11, MT-ATP8, MTHFS,
MYO1E, NDUFB1, NDUFB11, NDUFB3, NDUFB7, NDUFB8, NLE1, NUCLEOLINP2, NUFIP2, OCIAD1, OR52N2, PADI2, PC, PDXK, PEG10, PON2, PPP1R9B, PROCR, PTRH2, RAB25, RAB35, RAB9A, RAVER2, RBFOX2, RDH13,
RHOF, RPGRIP1L, SLC20A1, SLC26A2, SLC30A1, SLC3A2, SLC7A5, SLCO4A1, SPPL2A, STAT3, STRIP1, SUN5, SUSD2, SYNGR2, TACO1, TAF15, TEX264, TGM2, TSPAN14, UBAC2, UGP2, UNC93B1, USP8, VWA8

Lower abundance (100):
LMO7, UCKL1, NCOA7, AIFM2, MTFR1, USP42, HSPB1, NQO2, CHRAC1, ZC3H7B, KATNA1, TAMM41, MED27, NOL9, EXOC6B, NSUN5, TMEM167A, PRIM2, FBLIM1, MAD2L1, EIF4ENIF1, UBL7, ARIH2, SLC27A1, CHD1L,
MED29, DSE, HAUS6, PHGDH, MAGEA4, TONSL, P3H4, COMMD5, TAB1, SYNPO, RFXAP, AGPAT1, TNC, ARHGEF11, CLIP2, SPAG5, NBR1, TTN, PPOX, SLC52A2, CES1, CEP104, STBD1, KEAP1, TYW1,
GLYR1, AGAP3, ATP6AP2, ATPAF2, MGAT2, INCENP, VTCN1, PURB, INTS9, ACSS2, POLE, PRR14, CORO7, CACNA1F, POLR2F, SERPINB9, UPF3B, RRN3, BTD, ARHGEF40, RPAIN, SRCAP, ENTPD2, GPR107, MPP1,
LAMA2, POLR2K, ALCAM, WDR27, CORO1A, NUF2, ANKRD22, LRRC34, SIRT1, SUPT7L, NUMBL, TOM1L2, NDC80, TOMM7, ENG, VRK1, WBP4, ASH2L, CNN1, CAVIN1, TLE4, NGLY1, SHMT2, DSN1, POLR3E
